# tRNA wobble cytosine modification

Organism: Arabidopsis thaliana
Source: Gene Ontology annotations
Aspect: biological process
Evidence codes: IBA biological aspect of ancestor

The process in which a cytosine at position 34 of a tRNA is post-transcriptionally modified. The wobble nucleoside of the tRNA sequence  (position 34) corresponds to the first position of the anticodon.

Genes annotated directly (2):
- AT1G10490 (GNAT acetyltransferase (DUF699)): involved in, IBA
- AT3G57940 (GNAT acetyltransferase (DUF699)): involved in, IBA

Further genes annotated to more specific terms (2):
RSY3, AT4G40000

Identifier: GO:0002101
Parent terms: is a tRNA wobble base modification
Child terms with annotated genes: tRNA wobble base cytosine methylation (1); tRNA wobble base lysidine biosynthesis (1)
